Stele (young vascular tissue), Root
Arabidopsis thaliana, singleCellBase

Papers: Single-Cell RNA Sequencing Resolves Molecular Relationships Among Individual Plant Cells
Tissue: Root

Markers, PMID 30718350 (13):
AT1G26420, AT1G60750, AT2G43580, AT3G18250, AT3G28950, AT5G09570, GRF11, GSTU10, HAM4, PI4KG3, SHR, XTH14, XTH20
